Set: selenoprotein
Organism: Homo sapiens
Source: Harmonizome dataset GeneRIF Biological Term Annotations
Set type: biological term
Association: gene-biological term associations from literature-supported statements describing functions of genes
Measurement: association by literature curation

Genes (28):
- ADIPOQ (adiponectin, C1Q and collagen domain containing)
- AGO2 (argonaute RISC catalytic component 2)
- ALKBH8 (alkB homolog 8, tRNA methyltransferase)
- APP (amyloid beta precursor protein)
- CREB1 (cAMP responsive element binding protein 1)
- GPX2 (glutathione peroxidase 2)
- GPX4 (glutathione peroxidase 4)
- H2AX (H2A.X variant histone)
- MIR10B (microRNA 10b)
- MSRB1 (methionine sulfoxide reductase B1)
- NFE2L2 (NFE2 like bZIP transcription factor 2)
- NOS2 (nitric oxide synthase 2)
- PRKACA (protein kinase cAMP-activated catalytic subunit alpha)
- PTK2B (protein tyrosine kinase 2 beta)
- SECISBP2 (SECIS binding protein 2)
- SECISBP2L (SECIS binding protein 2 like)
- SELENOF (selenoprotein F)
- SELENOH (selenoprotein H)
- SELENOK (selenoprotein K)
- SELENON (selenoprotein N)
- SELENOO (selenoprotein O)
- SELENOP (selenoprotein P)
- SELENOS (selenoprotein S)
- SEPHS2 (selenophosphate synthetase 2)
- SERPINA1 (serpin family A member 1)
- TRNAU1AP (tRNA selenocysteine 1 associated protein 1)
- TXN (thioredoxin)
- YBX1 (Y-box binding protein 1)
